# negative regulation of intrinsic apoptotic signaling pathway in response to DNA damage by p53 class mediator

Organism: Bos taurus
Source: Gene Ontology annotations
Aspect: biological process
Evidence codes: IBA biological aspect of ancestor; IEA electronic annotation

Any process that stops, prevents or reduces the frequency, rate or extent of intrinsic apoptotic signaling pathway in response to DNA damage by p53 class mediator.

Genes annotated directly (1):
- CD74 (CD74 molecule): involved in, IBA; IEA

Genes annotated directly: involved in, IEA (6):
MARCHF7, SIRT1, ZNF385A, CD44, ATAD5, KDM1A

Identifier: GO:1902166
Synonyms: down regulation of intrinsic apoptotic signaling pathway in response to DNA damage by p53 class mediator; down-regulation of intrinsic apoptotic signaling pathway in response to DNA damage by p53 class mediator; downregulation of intrinsic apoptotic signaling pathway in response to DNA damage by p53 class mediator
Parent terms: is a regulation of intrinsic apoptotic signaling pathway in response to DNA damage by p53 class mediator; is a negative regulation of intrinsic apoptotic signaling pathway in response to DNA damage; is a negative regulation of intrinsic apoptotic signaling pathway by p53 class mediator
Regulates: negatively regulates intrinsic apoptotic signaling pathway in response to DNA damage by p53 class mediator
